Gene list: LINC01559
Species: Homo sapiens
Database: Enrichr library lncHUB lncRNA Co-Expression
Set type: genes whose expression correlates most with the named gene across public RNA-seq samples
Resource: https://amp.pharm.mssm.edu/lnchub/

Genes (100):
- PKP2 (plakophilin 2)
- MISP (mitotic spindle positioning)
- POF1B (POF1B actin binding protein)
- ATP10B (ATPase phospholipid transporting 10B (putative))
- GCNT3 (glucosaminyl (N-acetyl) transferase 3, mucin type)
- TMEM238L (transmembrane protein 238 like)
- BCL2L14 (BCL2 like 14)
- CASP7 (caspase 7)
- PRELID2 (PRELI domain containing 2)
- EPCAM (epithelial cell adhesion molecule)
- ABHD17C (abhydrolase domain containing 17C, depalmitoylase)
- HNF4A (hepatocyte nuclear factor 4 alpha)
- GSKIP (GSK3B interacting protein)
- TRIM15 (tripartite motif containing 15)
- TMEM45B (transmembrane protein 45B)
- C5orf52 (chromosome 5 open reading frame 52)
- TRIM31 (tripartite motif containing 31)
- PLEKHG6 (pleckstrin homology and RhoGEF domain containing G6)
- MST1R (macrophage stimulating 1 receptor)
- ETHE1 (ETHE1 persulfide dioxygenase)
- PHGR1 (proline, histidine and glycine rich 1)
- PPP1R14D (protein phosphatase 1 regulatory inhibitor subunit 14D)
- CDH17 (cadherin 17)
- PRR15L (proline rich 15 like)
- MYH14 (myosin heavy chain 14)
- PLAC8 (placenta associated 8)
- CASP5 (caspase 5)
- CDX2 (caudal type homeobox 2)
- COXFA4L3 (cytochrome c oxidase associated subunit FA4L3)
- MUC13 (mucin 13, cell surface associated)
- CDX1 (caudal type homeobox 1)
- LGALS4 (galectin 4)
- NOX1 (NADPH oxidase 1)
- NXPE2 (neurexophilin and PC-esterase domain family member 2)
- CEACAM7 (CEA cell adhesion molecule 7)
- FUT3 (fucosyltransferase 3 (Lewis blood group))
- MTMR11 (myotubularin related protein 11)
- HNF4G (hepatocyte nuclear factor 4 gamma)
- NXPE1 (neurexophilin and PC-esterase domain family member 1)
- COX19 (cytochrome c oxidase assembly factor COX19)
- ANKS4B (ankyrin repeat and sterile alpha motif domain containing 4B)
- TRABD2A (TraB domain containing 2A)
- FERMT1 (FERM domain containing kindlin 1)
- CALML4 (calmodulin like 4)
- SACK1E (scaffolding CK1 anchoring protein E)
- LRRC19 (leucine rich repeat containing 19)
- SDCBP2 (syndecan binding protein 2)
- CLRN3 (clarin 3)
- PIP5K1B (phosphatidylinositol-4-phosphate 5-kinase type 1 beta)
- SLC26A3 (solute carrier family 26 member 3)
- GPA33 (glycoprotein A33)
- MEP1A (meprin A subunit alpha)
- ZNF575 (zinc finger protein 575)
- FUT4 (fucosyltransferase 4)
- FUT2 (fucosyltransferase 2 (H blood group))
- VILL (villin like)
- CEACAM5 (CEA cell adhesion molecule 5)
- NXPE4 (neurexophilin and PC-esterase domain family member 4)
- LYPD8 (LY6/PLAUR domain containing 8)
- ADAP1 (ArfGAP with dual PH domains 1)
- TMEM54 (transmembrane protein 54)
- TSPAN8 (tetraspanin 8)
- MYO7B (myosin VIIB)
- GUCY2C (guanylate cyclase 2C)
- CNNM4 (cyclin and CBS domain divalent metal cation transport mediator 4)
- GPR35 (G protein-coupled receptor 35)
- MYO1A (myosin IA)
- FAM3D (FAM3 metabolism regulating signaling molecule D)
- SMAGP (small cell adhesion glycoprotein)
- USH1C (USH1 protein network component harmonin)
- IL22RA1 (interleukin 22 receptor subunit alpha 1)
- CAPN5 (calpain 5)
- LRRC66 (leucine rich repeat containing 66)
- F2RL1 (F2R like trypsin receptor 1)
- FFAR4 (free fatty acid receptor 4)
- SULT1B1 (sulfotransferase family 1B member 1)
- ST6GALNAC1 (ST6 N-acetylgalactosaminide alpha-2,6-sialyltransferase 1)
- RNF186 (ring finger protein 186)
- PTPRH (protein tyrosine phosphatase receptor type H)
- SATB2 (SATB homeobox 2)
- FUT5 (fucosyltransferase 5)
- B3GNT3 (UDP-GlcNAc:betaGal beta-1,3-N-acetylglucosaminyltransferase 3)
- CEACAM1 (CEA cell adhesion molecule 1)
- EPS8L3 (EPS8 signaling adaptor L3)
- LGALS3 (galectin 3)
- TNFRSF11A (TNF receptor superfamily member 11a)
- XK (X-linked Kx blood group antigen, Kell and VPS13A binding protein)
- ACSL5 (acyl-CoA synthetase long chain family member 5)
- ANKRD40CL (ANKRD40 C-terminal like)
- HEPH (hephaestin)
- TMEM236 (transmembrane protein 236)
- KRT20 (keratin 20)
- BCL2L15 (BCL2 like 15)
- CLDN7 (claudin 7)
- VIL1 (villin 1)
- INAVA (innate immunity activator)
- GMDS (GDP-mannose 4,6-dehydratase)
- PLS1 (plastin 1)
- TUBAL3 (tubulin alpha like 3)
- BTNL3 (butyrophilin like 3)
